# increased protein level in chromatin

Organism: Schizosaccharomyces pombe
Source: PomBase single-locus phenotype annotations

A cell phenotype in which the amount of protein found associated with chromatin is higher than normal when the cell is in the vegetative growth phase of the life cycle. Total protein or a specific protein may be affected.

Genes whose perturbation gives this phenotype (1):
- clr4 (histone lysine H3-K9 methyltransferase (Suv39) Clr4): clr4delta (deletion, Chromatin immunoprecipitation experiment) PMID:38181050

Further genes annotated to more specific terms (1):
- fft3 (protein Fft3)

Identifier: FYPO:0005893
Synonyms: increased protein level at chromatin during vegetative growth; increased protein level in chromatin during vegetative growth; protein accumulation in chromatin
Parent terms: is a increased protein level during vegetative growth
Child terms with annotated genes: increased H2A.Z level at subtelomere (1); increased H2A.Z level at centromere inner repeat (1)
